Organism: Homo sapiens
Source: Probes & Drugs

Targets (121):
- ABL1 (ABL proto-oncogene 1, non-receptor tyrosine kinase): biochemical pActivity 7.0
- AKT1 (AKT serine/threonine kinase 1): biochemical pActivity 6.5
- AKT2 (AKT serine/threonine kinase 2): biochemical pActivity 5.9
- AKT3 (AKT serine/threonine kinase 3): biochemical pActivity 6.6
- ALK (ALK receptor tyrosine kinase): biochemical pActivity 7.3
- AURKA (aurora kinase A): biochemical pActivity 8.8
- AURKB (aurora kinase B): biochemical pActivity 8.5
- AXL (AXL receptor tyrosine kinase): biochemical pActivity 8.1
- BLK (BLK proto-oncogene, Src family tyrosine kinase): biochemical pActivity 7.3
- BRSK1 (BR serine/threonine kinase 1): biochemical pActivity 5.9
- BTK (Bruton tyrosine kinase): biochemical pActivity 6.8
- CAMK1 (calcium/calmodulin dependent protein kinase I): biochemical pActivity 6.5
- CAMK2B (calcium/calmodulin dependent protein kinase II beta): biochemical pActivity 5.6
- CAMK2D (calcium/calmodulin dependent protein kinase II delta): biochemical pActivity 6.9
- CAMK2G (calcium/calmodulin dependent protein kinase II gamma): biochemical pActivity 7.2
- CDC42BPA (CDC42 binding protein kinase alpha): biochemical pActivity 5.3
- CDC7 (cell division cycle 7): biochemical pActivity 7.5
- CDK1 (cyclin dependent kinase 1): biochemical pActivity 7.6
- CDK2 (cyclin dependent kinase 2): biochemical pActivity 8.1
- CDK5 (cyclin dependent kinase 5): biochemical pActivity 8.1
- CHEK1 (checkpoint kinase 1): biochemical pActivity 6.4
- CHEK2 (checkpoint kinase 2): biochemical pActivity 7.5
- CLK2 (CDC like kinase 2): biochemical pActivity 7.8
- CSNK1A1 (casein kinase 1 alpha 1): biochemical pActivity 5.2
- CSNK1D (casein kinase 1 delta): biochemical pActivity 5.6
- CSNK1G1 (casein kinase 1 gamma 1): biochemical pActivity 6.2
- CSNK1G2 (casein kinase 1 gamma 2): biochemical pActivity 6.5
- CSNK2A1 (casein kinase 2 alpha 1): biochemical pActivity 8.4
- DAPK3 (death associated protein kinase 3): biochemical pActivity 7.5
- DCLK1 (doublecortin like kinase 1): biochemical pActivity 6.1
- DYRK1A (dual specificity tyrosine phosphorylation regulated kinase 1A): biochemical pActivity 7.3
- DYRK3 (dual specificity tyrosine phosphorylation regulated kinase 3): biochemical pActivity 7.1
- DYRK4 (dual specificity tyrosine phosphorylation regulated kinase 4): biochemical pActivity 5.7
- EPHA2 (EPH receptor A2): biochemical pActivity 5.6
- ERBB2 (erb-b2 receptor tyrosine kinase 2): biochemical pActivity 6.7
- ERBB4 (erb-b2 receptor tyrosine kinase 4): biochemical pActivity 6.9
- FER (FER tyrosine kinase): biochemical pActivity 7.7
- FES (FES proto-oncogene, tyrosine kinase): biochemical pActivity 7.4
- FGFR1 (fibroblast growth factor receptor 1): biochemical pActivity 7.0
- FGFR3 (fibroblast growth factor receptor 3): biochemical pActivity 7.4
- FLT1 (fms related receptor tyrosine kinase 1): biochemical pActivity 7.6
- FLT3 (fms related receptor tyrosine kinase 3): biochemical pActivity 8.4
- FLT4 (fms related receptor tyrosine kinase 4): biochemical pActivity 8.1
- FRK (fyn related Src family tyrosine kinase): biochemical pActivity 7.8
- FYN (FYN proto-oncogene, Src family tyrosine kinase): biochemical pActivity 7.6
- GSK3A (glycogen synthase kinase 3 alpha): biochemical pActivity 7.0
- GSK3B (glycogen synthase kinase 3 beta): biochemical pActivity 6.9
- HIPK2 (homeodomain interacting protein kinase 2): biochemical pActivity 7.3
- HIPK4 (homeodomain interacting protein kinase 4): biochemical pActivity 7.0
- IGF1R (insulin like growth factor 1 receptor): biochemical pActivity 7.5
- INSR (insulin receptor): biochemical pActivity 7.4
- IRAK1 (interleukin 1 receptor associated kinase 1): biochemical pActivity 7.6
- IRAK4 (interleukin 1 receptor associated kinase 4): biochemical pActivity 6.9
- ITK (IL2 inducible T cell kinase): biochemical pActivity 8.4
- JAK2 (Janus kinase 2): biochemical pActivity 9.1
- JAK3 (Janus kinase 3): biochemical pActivity 8.2
- KDR (kinase insert domain receptor): biochemical pActivity 7.3
- KIT (KIT proto-oncogene, receptor tyrosine kinase): biochemical pActivity 6.2
- LCK (LCK proto-oncogene, Src family tyrosine kinase): biochemical pActivity 6.9
- LYN (LYN proto-oncogene, Src family tyrosine kinase): biochemical pActivity 7.0
- MAP3K20 (mitogen-activated protein kinase kinase kinase 20): biochemical pActivity 6.5
- MAP4K2 (mitogen-activated protein kinase kinase kinase kinase 2): biochemical pActivity 7.2
- MAP4K4 (mitogen-activated protein kinase kinase kinase kinase 4): biochemical pActivity 7.2
- MAP4K5 (mitogen-activated protein kinase kinase kinase kinase 5): biochemical pActivity 6.5
- MAPK1 (mitogen-activated protein kinase 1): biochemical pActivity 6.5
- MAPK12 (mitogen-activated protein kinase 12): biochemical pActivity 7.4
- MAPK13 (mitogen-activated protein kinase 13): biochemical pActivity 6.8
- MAPK8 (mitogen-activated protein kinase 8): biochemical pActivity 8.6
- MAPK9 (mitogen-activated protein kinase 9): biochemical pActivity 8.2
- MARK2 (microtubule affinity regulating kinase 2): biochemical pActivity 7.4
- MARK3 (microtubule affinity regulating kinase 3): biochemical pActivity 7.5
- MATK (megakaryocyte-associated tyrosine kinase): biochemical pActivity 6.5
- MELK (maternal embryonic leucine zipper kinase): biochemical pActivity 6.2
- MET (MET proto-oncogene, receptor tyrosine kinase): biochemical pActivity 6.0
- MINK1 (misshapen like kinase 1): biochemical pActivity 6.5
- MKNK2 (MAPK interacting serine/threonine kinase 2): biochemical pActivity 7.0
- NEK2 (NIMA related kinase 2): biochemical pActivity 6.7
- NEK4 (NIMA related kinase 4): biochemical pActivity 8.0
- NTRK1 (neurotrophic receptor tyrosine kinase 1): biochemical pActivity 7.1
- NTRK2 (neurotrophic receptor tyrosine kinase 2): biochemical pActivity 6.9
- NTRK3 (neurotrophic receptor tyrosine kinase 3): biochemical pActivity 8.3
- PAK1 (p21 (RAC1) activated kinase 1): biochemical pActivity 6.5
- PAK4 (p21 (RAC1) activated kinase 4): biochemical pActivity 7.8
- PDPK1 (3-phosphoinositide dependent protein kinase 1): biochemical pActivity 7.1
- PHKG2 (phosphorylase kinase catalytic subunit gamma 2): biochemical pActivity 7.1
- PIM3 (Pim-3 proto-oncogene, serine/threonine kinase): biochemical pActivity 5.3
- PKN2 (protein kinase N2): biochemical pActivity 6.9
- PLK1 (polo like kinase 1): biochemical pActivity 6.1
- PLK3 (polo like kinase 3): biochemical pActivity 6.3
- PLK4 (polo like kinase 4): biochemical pActivity 7.7
- PRKAA1 (protein kinase AMP-activated catalytic subunit alpha 1): biochemical pActivity 7.7
- PRKACA (protein kinase cAMP-activated catalytic subunit alpha): biochemical pActivity 7.0
- PRKCD (protein kinase C delta): biochemical pActivity 6.6
- PRKCG (protein kinase C gamma): biochemical pActivity 7.0
- PRKD2 (protein kinase D2): biochemical pActivity 7.1
- PRKD3 (protein kinase D3): biochemical pActivity 7.5
- PRKG1 (protein kinase cGMP-dependent 1): biochemical pActivity 5.9
- PRKX (protein kinase cAMP-dependent X-linked catalytic subunit): biochemical pActivity 5.9
- PTK2 (protein tyrosine kinase 2): biochemical pActivity 7.0
- PTK2B (protein tyrosine kinase 2 beta): biochemical pActivity 8.0
- PTK6 (protein tyrosine kinase 6): biochemical pActivity 6.7
- RET (ret proto-oncogene): biochemical pActivity 7.9
- ROCK1 (Rho associated coiled-coil containing protein kinase 1): biochemical pActivity 6.1
- ROCK2 (Rho associated coiled-coil containing protein kinase 2): biochemical pActivity 6.7
- ROS1 (ROS proto-oncogene 1, receptor tyrosine kinase): biochemical pActivity 7.2
- RPS6KA3 (ribosomal protein S6 kinase A3): biochemical pActivity 7.6
- RPS6KA5 (ribosomal protein S6 kinase A5): biochemical pActivity 7.0
- RPS6KB1 (ribosomal protein S6 kinase B1): biochemical pActivity 7.0
- SGK2 (serum/glucocorticoid regulated kinase 2): biochemical pActivity 6.4
- SLK (STE20 like kinase): biochemical pActivity 7.8
- SRC (SRC proto-oncogene, non-receptor tyrosine kinase): biochemical pActivity 6.8
- SRMS (src-related kinase lacking C-terminal regulatory tyrosine and N-terminal myristylation sites): biochemical pActivity 6.6
- SRPK1 (SRSF protein kinase 1): biochemical pActivity 6.5
- STK17A (serine/threonine kinase 17a): biochemical pActivity 6.7
- STK3 (serine/threonine kinase 3): biochemical pActivity 6.9
- SYK (spleen associated tyrosine kinase): biochemical pActivity 8.5
- TAOK1 (TAO kinase 1): biochemical pActivity 7.7
- TSSK1B (testis specific serine kinase 1B): biochemical pActivity 7.5
- TSSK2 (testis specific serine kinase 2): biochemical pActivity 6.7
- TYK2 (tyrosine kinase 2): biochemical pActivity 8.2
- TYRO3 (TYRO3 protein tyrosine kinase): biochemical pActivity 6.6

Compound: Kinome_1198
